embryonic central brain neuron
Drosophila melanogaster, Alliance of Genome Resources curated wild-type expression

Neuron of the embryonic central brain.

Identifier: FBbt:00005665
Parent terms: is a supraesophageal ganglion neuron

Genes expressed here (308):
- Ace: (embryonic stage 15, RNA in situ); (embryonic stage 16, RNA in situ); 2 more
- Acf: (embryonic stage 13, RNA in situ); (embryonic stage 14, RNA in situ); 2 more
- acj6: (embryonic stage 13, RNA in situ); (embryonic stage 16, RNA in situ); 2 more
- Acn (Acinus): (embryonic stage 12, RNA in situ); (embryonic stage 11, RNA in situ)
- Ada3: (embryonic stage 11, RNA in situ); (embryonic stage 12, RNA in situ)
- Agps: (embryonic stage 14, RNA in situ); (embryonic stage 16, RNA in situ); 2 more
- Alh: (embryonic stage 13, RNA in situ); (embryonic stage 14, RNA in situ); 2 more
- aln: (embryonic stage 13, RNA in situ); (embryonic stage 14, RNA in situ); 2 more
- amon: (embryonic stage 15, RNA in situ); (embryonic stage 16, RNA in situ); 2 more
- Amy-d: (embryonic stage 14, RNA in situ); (embryonic stage 15, RNA in situ); 2 more
- Amy-p: (embryonic stage 14, RNA in situ); (embryonic stage 13, RNA in situ); 2 more
- Antp: (embryonic stage 15, RNA in situ); (embryonic stage 16, RNA in situ); 2 more
- Aos1: (embryonic stage 16, RNA in situ); (embryonic stage 15, RNA in situ); 2 more
- ap: (embryonic stage 16, RNA in situ); (embryonic stage 14, RNA in situ); 2 more
- Aps: (embryonic stage 16, RNA in situ); (embryonic stage 13, RNA in situ); 2 more
- Arl8: (embryonic stage 15, RNA in situ); (embryonic stage 13, RNA in situ); 2 more
- Arp1: (embryonic stage 16, RNA in situ); (embryonic stage 15, RNA in situ); 2 more
- ase: (embryonic stage 16, RNA in situ); (embryonic stage 14, RNA in situ); 2 more
- AstC: (embryonic stage 14, RNA in situ); (embryonic stage 15, RNA in situ); 2 more
- Atu: (embryonic stage 12, RNA in situ); (embryonic stage 11, RNA in situ)
- B-H1: (embryonic stage 15, RNA in situ); (embryonic stage 13, RNA in situ); 2 more
- Bap111: (embryonic stage 11, RNA in situ); (embryonic stage 12, RNA in situ)
- Bap60 (Brahma associated protein 60kD): (embryonic stage 16, RNA in situ); (embryonic stage 11, RNA in situ); 4 more
- barr: (embryonic stage 11, RNA in situ); (embryonic stage 12, RNA in situ)
- BEAF-32: (embryonic stage 12, RNA in situ); (embryonic stage 11, RNA in situ)
- beat-IIIc: (embryonic stage 14, RNA in situ); (embryonic stage 16, RNA in situ); 2 more
- bib: (embryonic stage 16, RNA in situ); (embryonic stage 13, RNA in situ); 2 more
- bora: (embryonic stage 11, RNA in situ); (embryonic stage 12, RNA in situ)
- brat: (embryonic stage 12, RNA in situ); (embryonic stage 11, RNA in situ)
- Brd7-9: (embryonic stage 12, RNA in situ); (embryonic stage 11, RNA in situ)
- bsk: (embryonic stage 16, RNA in situ); (embryonic stage 15, RNA in situ); 2 more
- Bub3: (embryonic stage 11, RNA in situ); (embryonic stage 12, RNA in situ)
- Cam: (embryonic stage 15, RNA in situ); (embryonic stage 16, RNA in situ); 2 more
- capt: (embryonic stage 14, RNA in situ); (embryonic stage 13, RNA in situ); 2 more
- cas: (embryonic stage 13, RNA in situ); (embryonic stage 15, RNA in situ); 2 more
- CASK (CASK): (embryonic stage 15, RNA in situ); (embryonic stage 14, RNA in situ); 2 more
- Cdk1: (embryonic stage 16, RNA in situ); (embryonic stage 15, RNA in situ); 2 more
- Cdk2 (Cyclin-dependent kinase 2): (embryonic stage 12, RNA in situ); (embryonic stage 11, RNA in situ)
- Cen: (embryonic stage 13, RNA in situ); (embryonic stage 16, RNA in situ); 2 more
- CG11122: (embryonic stage 12, RNA in situ); (embryonic stage 11, RNA in situ)
- CG11504: (embryonic stage 15, RNA in situ); (embryonic stage 13, RNA in situ); 2 more
- CG12592: (embryonic stage 16, RNA in situ); (embryonic stage 15, RNA in situ); 2 more
- CG12708: (embryonic stage 15, RNA in situ); (embryonic stage 14, RNA in situ); 4 more
- CG13248: (embryonic stage 13, RNA in situ); (embryonic stage 14, RNA in situ); 2 more
- CG13920: (embryonic stage 16, RNA in situ); (embryonic stage 14, RNA in situ); 2 more
- CG13928: (embryonic stage 13, RNA in situ); (embryonic stage 15, RNA in situ); 2 more
- CG14042 (uncharacterized protein): (embryonic stage 11, RNA in situ); (embryonic stage 16, RNA in situ); 4 more
- CG1416: (embryonic stage 11, RNA in situ); (embryonic stage 12, RNA in situ)
- CG14314: (embryonic stage 13, RNA in situ); (embryonic stage 16, RNA in situ); 2 more
- CG14636: (embryonic stage 14, RNA in situ); (embryonic stage 16, RNA in situ); 2 more
- CG14868: (embryonic stage 16, RNA in situ); (embryonic stage 14, RNA in situ); 2 more
- CG15141: (embryonic stage 13, RNA in situ); (embryonic stage 16, RNA in situ); 2 more
- CG15522 (uncharacterized protein): (embryonic stage 16, RNA in situ); (embryonic stage 15, RNA in situ); 2 more
- CG15765: (embryonic stage 15, RNA in situ); (embryonic stage 14, RNA in situ); 2 more
- CG1622: (embryonic stage 12, RNA in situ); (embryonic stage 11, RNA in situ)
- CG16953: (embryonic stage 11, RNA in situ); (embryonic stage 12, RNA in situ)
- CG17124: (embryonic stage 14, RNA in situ); (embryonic stage 13, RNA in situ); 2 more
- CG17646: (embryonic stage 13, RNA in situ); (embryonic stage 15, RNA in situ); 2 more
- CG1910: (embryonic stage 15, RNA in situ); (embryonic stage 16, RNA in situ); 2 more
- CG2310: (embryonic stage 13, RNA in situ); (embryonic stage 14, RNA in situ); 2 more
- CG2656 (uncharacterized protein): (embryonic stage 15, RNA in situ); (embryonic stage 14, RNA in situ); 2 more
- CG2865: (embryonic stage 16, RNA in situ); (embryonic stage 15, RNA in situ); 2 more
- CG30116: (embryonic stage 13, RNA in situ); (embryonic stage 14, RNA in situ); 2 more
- CG31088 (uncharacterized protein): (embryonic stage 16, RNA in situ); (embryonic stage 13, RNA in situ); 2 more
- CG31365: (embryonic stage 12, RNA in situ); (embryonic stage 11, RNA in situ)
- CG31663: (embryonic stage 15, RNA in situ); (embryonic stage 16, RNA in situ); 2 more
- CG32066: (embryonic stage 11, RNA in situ); (embryonic stage 12, RNA in situ)
- CG32204: (embryonic stage 16, RNA in situ); (embryonic stage 14, RNA in situ); 2 more
- CG32809: (embryonic stage 15, RNA in situ); (embryonic stage 16, RNA in situ); 2 more
- CG32982: (embryonic stage 14, RNA in situ); (embryonic stage 13, RNA in situ); 2 more
- CG3408: (embryonic stage 14, RNA in situ); (embryonic stage 13, RNA in situ); 2 more
- CG34155: (embryonic stage 14, RNA in situ); (embryonic stage 15, RNA in situ); 2 more
- CG3430: (embryonic stage 16, RNA in situ); (embryonic stage 15, RNA in situ); 2 more
- CG3436: (embryonic stage 11, RNA in situ); (embryonic stage 12, RNA in situ)
- CG3618: (embryonic stage 16, RNA in situ); (embryonic stage 13, RNA in situ); 2 more
- CG3625: (embryonic stage 15, RNA in situ); (embryonic stage 13, RNA in situ); 2 more
- CG3792: (embryonic stage 14, RNA in situ); (embryonic stage 15, RNA in situ); 2 more
- CG4213 (uncharacterized protein): (embryonic stage 16, RNA in situ); (embryonic stage 13, RNA in situ); 2 more
- CG42232: (embryonic stage 16, RNA in situ); (embryonic stage 15, RNA in situ); 2 more
- CG4230: (embryonic stage 12, RNA in situ); (embryonic stage 11, RNA in situ)
- CG42342: (embryonic stage 15, RNA in situ); (embryonic stage 14, RNA in situ); 2 more
- CG42514: (embryonic stage 12, RNA in situ); (embryonic stage 11, RNA in situ)
- CG42673: (embryonic stage 15, RNA in situ); (embryonic stage 16, RNA in situ); 2 more
- CG42724: (embryonic stage 11, RNA in situ); (embryonic stage 12, RNA in situ)
- CG42748: (embryonic stage 14, RNA in situ); (embryonic stage 13, RNA in situ); 2 more
- CG43066: (embryonic stage 14, RNA in situ); (embryonic stage 15, RNA in situ); 2 more
- CG43693: (embryonic stage 15, RNA in situ); (embryonic stage 14, RNA in situ); 2 more
- CG45075: (embryonic stage 13, RNA in situ); (embryonic stage 16, RNA in situ); 2 more
- CG4612: (embryonic stage 13, RNA in situ); (embryonic stage 14, RNA in situ); 2 more
- CG5149: (embryonic stage 15, RNA in situ); (embryonic stage 14, RNA in situ); 2 more
- CG5235: (embryonic stage 14, RNA in situ); (embryonic stage 16, RNA in situ); 2 more
- CG5641: (embryonic stage 11, RNA in situ); (embryonic stage 12, RNA in situ)
- CG6329: (embryonic stage 14, RNA in situ); (embryonic stage 15, RNA in situ); 2 more
- CG6693: (embryonic stage 11, RNA in situ); (embryonic stage 12, RNA in situ)
- CG7379: (embryonic stage 12, RNA in situ); (embryonic stage 11, RNA in situ)
- CG8142: (embryonic stage 14, RNA in situ); (embryonic stage 13, RNA in situ); 2 more
- CG8478: (embryonic stage 12, RNA in situ); (embryonic stage 11, RNA in situ)
- CG8861: (embryonic stage 15, RNA in situ); (embryonic stage 13, RNA in situ); 2 more
- CG9135 (uncharacterized protein): (embryonic stage 15, RNA in situ); (embryonic stage 13, RNA in situ); 2 more
- CG9588: (embryonic stage 12, RNA in situ); (embryonic stage 11, RNA in situ)
- CG9992: (embryonic stage 16, RNA in situ); (embryonic stage 13, RNA in situ); 2 more
- chk (chaski): (embryonic stage 16, RNA in situ); (embryonic stage 13, RNA in situ); 2 more
- chn: (embryonic stage 11, RNA in situ); (embryonic stage 16, RNA in situ); 4 more
- cry: (embryonic stage 16, RNA in situ); (embryonic stage 13, RNA in situ); 2 more
- Ctns: (embryonic stage 15, RNA in situ); (embryonic stage 13, RNA in situ); 2 more
- ctp: (embryonic stage 12, RNA in situ); (embryonic stage 11, RNA in situ)
- Ctps: (embryonic stage 15, RNA in situ); (embryonic stage 16, RNA in situ); 2 more
- Ctr9: (embryonic stage 12, RNA in situ); (embryonic stage 11, RNA in situ)
- cutlet: (embryonic stage 11, RNA in situ); (embryonic stage 12, RNA in situ)
- CycA: (embryonic stage 13, RNA in situ); (embryonic stage 14, RNA in situ); 2 more
- CycB3: (embryonic stage 14, RNA in situ); (embryonic stage 13, RNA in situ); 2 more
- CycE: (embryonic stage 11, RNA in situ); (embryonic stage 13, RNA in situ); 4 more
- D: (embryonic stage 16, RNA in situ); (embryonic stage 13, RNA in situ); 2 more
- dac: (embryonic stage 16, RNA in situ); (embryonic stage 14, RNA in situ); 2 more
- dan: (embryonic stage 15, RNA in situ); (embryonic stage 16, RNA in situ); 2 more
- DAT: (embryonic stage 16, RNA in situ); (embryonic stage 14, RNA in situ); 2 more
- dbo: (embryonic stage 16, RNA in situ); (embryonic stage 14, RNA in situ); 2 more
- dco: (embryonic stage 14, RNA in situ); (embryonic stage 13, RNA in situ); 2 more
- Ddc: (embryonic stage 13, RNA in situ); (embryonic stage 15, RNA in situ); 2 more
- dock: (embryonic stage 11, RNA in situ); (embryonic stage 12, RNA in situ)
- dpa: (embryonic stage 12, RNA in situ); (embryonic stage 11, RNA in situ)
- dpn: (embryonic stage 15, RNA in situ); (embryonic stage 16, RNA in situ); 2 more
- dUTPase: (embryonic stage 16, RNA in situ); (embryonic stage 14, RNA in situ); 2 more
- Dyrk2: (embryonic stage 13, RNA in situ); (embryonic stage 16, RNA in situ); 2 more
- E(spl)m5-HLH (Enhancer of split m5, helix-loop-helix): (embryonic stage 14, RNA in situ); (embryonic stage 13, RNA in situ); 2 more
- E(spl)mbeta-HLH: (embryonic stage 11, RNA in situ); (embryonic stage 12, RNA in situ)
- e(y)3: (embryonic stage 11, RNA in situ); (embryonic stage 12, RNA in situ)
- E2f1: (embryonic stage 11, RNA in situ); (embryonic stage 12, RNA in situ)
- E2f2: (embryonic stage 16, RNA in situ); (embryonic stage 14, RNA in situ); 2 more
- Eh: (embryonic stage 15, RNA in situ); (embryonic stage 13, RNA in situ); 2 more
- en: (embryonic stage 16, RNA in situ); (embryonic stage 15, RNA in situ); 2 more
- erm: (embryonic stage 14, RNA in situ); (embryonic stage 16, RNA in situ); 2 more
- Etl1 (Etl1): (embryonic stage 11, RNA in situ); (embryonic stage 12, RNA in situ)
- Ets65A: (embryonic stage 15, RNA in situ); (embryonic stage 13, RNA in situ); 2 more
- exd (extradenticle): (embryonic stage 16, RNA in situ); (embryonic stage 13, RNA in situ); 2 more
- Fas3: (embryonic stage 16, RNA in situ); (embryonic stage 15, RNA in situ); 2 more
- feo: (embryonic stage 15, RNA in situ); (embryonic stage 16, RNA in situ); 2 more
- fkh (fork head): (embryonic stage 16, RNA in situ); (embryonic stage 15, RNA in situ); 2 more
- FMRFa (FMRFamide): (embryonic stage 13, RNA in situ); (embryonic stage 14, RNA in situ); 2 more
- Gabat: (embryonic stage 15, RNA in situ); (embryonic stage 13, RNA in situ); 2 more
- Gad1: (embryonic stage 14, RNA in situ); (embryonic stage 16, RNA in situ); 2 more
- Gbeta5: (embryonic stage 16, RNA in situ); (embryonic stage 15, RNA in situ); 2 more
- gcm: (embryonic stage 13, RNA in situ); (embryonic stage 16, RNA in situ); 2 more
- Gcn5: (embryonic stage 11, RNA in situ); (embryonic stage 12, RNA in situ)
- Gdi: (embryonic stage 16, RNA in situ); (embryonic stage 14, RNA in situ); 4 more
- Ge-1 (Ge-1): (embryonic stage 11, RNA in situ); (embryonic stage 12, RNA in situ)
- gt: (embryonic stage 14, immunohistochemistry) PMID:20816678
- hig (hikaru genki): (embryonic stage 15, RNA in situ); (embryonic stage 13, RNA in situ); 2 more
- Hip14: (embryonic stage 12, RNA in situ); (embryonic stage 11, RNA in situ)
- His2Av: (embryonic stage 14, RNA in situ); (embryonic stage 15, RNA in situ); 2 more
- hkb: (embryonic stage 15, RNA in situ); (embryonic stage 13, RNA in situ); 2 more
- homer: (embryonic stage 11, RNA in situ); (embryonic stage 12, RNA in situ)
- Hpf1: (embryonic stage 15, RNA in situ); (embryonic stage 16, RNA in situ); 2 more
- Hsp27: (embryonic stage 14, RNA in situ); (embryonic stage 15, RNA in situ); 2 more
- Hsp83: (embryonic stage 15, RNA in situ); (embryonic stage 16, RNA in situ); 2 more
- insc: (embryonic stage 14, RNA in situ); (embryonic stage 15, RNA in situ); 2 more
- IntS4: (embryonic stage 15, RNA in situ); (embryonic stage 14, RNA in situ); 2 more
- Iswi: (embryonic stage 14, RNA in situ); (embryonic stage 13, RNA in situ); 2 more
- kat-60L1 (katanin p60-like 1): (embryonic stage 14, RNA in situ); (embryonic stage 13, RNA in situ); 2 more
- kdn: (embryonic stage 13, RNA in situ); (embryonic stage 15, RNA in situ); 2 more
- Klp61F: (embryonic stage 13, RNA in situ); (embryonic stage 16, RNA in situ); 2 more
- Klp67A: (embryonic stage 16, RNA in situ); (embryonic stage 15, RNA in situ); 2 more
- Klp68D (Kinesin-like protein at 68D): (embryonic stage 16, RNA in situ); (embryonic stage 13, RNA in situ); 2 more
- kn: (embryonic stage 14, RNA in situ); (embryonic stage 13, RNA in situ); 2 more
- Kr-h1: (embryonic stage 13, RNA in situ); (embryonic stage 16, RNA in situ); 2 more
- ktub (king tubby): (embryonic stage 16, RNA in situ); (embryonic stage 13, RNA in situ); 2 more
- kuk: (embryonic stage 11, RNA in situ); (embryonic stage 12, RNA in situ)
- L: (embryonic stage 13, RNA in situ); (embryonic stage 14, RNA in situ); 2 more
- l(3)04053: (embryonic stage 11, RNA in situ); (embryonic stage 12, RNA in situ)
- l(3)05822: (embryonic stage 13, RNA in situ); (embryonic stage 14, RNA in situ); 2 more
- l(3)neo38: (embryonic stage 13, RNA in situ); (embryonic stage 16, RNA in situ); 4 more
- Lim3: (embryonic stage 14, RNA in situ); (embryonic stage 13, RNA in situ); 2 more
- link: (embryonic stage 12, RNA in situ); (embryonic stage 11, RNA in situ)
- Lkr: (embryonic stage 16, RNA in situ); (embryonic stage 14, RNA in situ); 2 more
- Lmx1a: (embryonic stage 12, RNA in situ); (embryonic stage 11, RNA in situ); 4 more
- lolal: (embryonic stage 14, RNA in situ); (embryonic stage 13, RNA in situ); 2 more
- loqs: (embryonic stage 11, RNA in situ); (embryonic stage 12, RNA in situ)
- LpR2: (embryonic stage 13, RNA in situ); (embryonic stage 15, RNA in situ); 2 more
- Lrch: (embryonic stage 16, RNA in situ); (embryonic stage 13, RNA in situ); 2 more
- Lrp4: (embryonic stage 14, RNA in situ); (embryonic stage 15, RNA in situ); 2 more
- M1BP: (embryonic stage 12, RNA in situ); (embryonic stage 11, RNA in situ)
- Mad1: (embryonic stage 11, RNA in situ); (embryonic stage 12, RNA in situ)
- mad2: (embryonic stage 15, RNA in situ); (embryonic stage 16, RNA in situ); 2 more
- Map60: (embryonic stage 12, RNA in situ); (embryonic stage 11, RNA in situ)
- Mcm2: (embryonic stage 13, RNA in situ); (embryonic stage 15, RNA in situ); 2 more
- Mcm3: (embryonic stage 13, RNA in situ); (embryonic stage 15, RNA in situ); 2 more
- MCPH1: (embryonic stage 12, RNA in situ); (embryonic stage 11, RNA in situ)
- MED17: (embryonic stage 12, RNA in situ); (embryonic stage 11, RNA in situ)
- mei-38: (embryonic stage 14, RNA in situ); (embryonic stage 15, RNA in situ); 4 more
- Mes2: (embryonic stage 11, RNA in situ); (embryonic stage 12, RNA in situ)
- metro: (embryonic stage 13, RNA in situ); (embryonic stage 11, RNA in situ); 4 more
- Mink (Mitotic spindle and nuclear protein): (embryonic stage 12, RNA in situ); (embryonic stage 11, RNA in situ)
- mira: (embryonic stage 16, RNA in situ); (embryonic stage 15, RNA in situ); 2 more
- mld: (embryonic stage 14, RNA in situ); (embryonic stage 15, RNA in situ); 2 more
- moody: (embryonic stage 13, RNA in situ); (embryonic stage 15, RNA in situ); 2 more
- mor: (embryonic stage 12, RNA in situ); (embryonic stage 11, RNA in situ)
- Ms: (embryonic stage 14, RNA in situ); (embryonic stage 13, RNA in situ); 2 more
- msps: (embryonic stage 12, RNA in situ); (embryonic stage 11, RNA in situ)
- mys: (embryonic stage 13, RNA in situ); (embryonic stage 15, RNA in situ); 2 more
- Nagk: (embryonic stage 14, RNA in situ); (embryonic stage 15, RNA in situ); 2 more
- Nap1: (embryonic stage 12, RNA in situ); (embryonic stage 11, RNA in situ)
- Nasp (Nuclear autoantigenic sperm protein): (embryonic stage 14, RNA in situ); (embryonic stage 13, RNA in situ); 2 more
- naz: (embryonic stage 16, RNA in situ); (embryonic stage 13, RNA in situ); 2 more
- ncd: (embryonic stage 13, RNA in situ); (embryonic stage 16, RNA in situ); 2 more
- nemy (no extended memory): (embryonic stage 13, RNA in situ); (embryonic stage 14, RNA in situ); 2 more
- nerfin-1: (embryonic stage 12, RNA in situ); (embryonic stage 11, RNA in situ)
- NetA: (embryonic stage 13, RNA in situ); (embryonic stage 14, RNA in situ); 2 more
- NetB: (embryonic stage 14, RNA in situ); (embryonic stage 15, RNA in situ); 2 more
- neur (neuralized): (embryonic stage 11, RNA in situ); (embryonic stage 16, RNA in situ); 4 more
- NLaz: (embryonic stage 16, RNA in situ); (embryonic stage 15, RNA in situ); 2 more
- Not1: (embryonic stage 11, RNA in situ); (embryonic stage 12, RNA in situ)
- Nplp1: (embryonic stage 16, RNA in situ); (embryonic stage 14, RNA in situ); 2 more
- nrv3: (embryonic stage 13, RNA in situ); (embryonic stage 15, RNA in situ); 2 more
- Nup54: (embryonic stage 14, RNA in situ); (embryonic stage 15, RNA in situ); 2 more
- Nup62: (embryonic stage 14, RNA in situ); (embryonic stage 13, RNA in situ); 2 more
- nvy: (embryonic stage 15, RNA in situ); (embryonic stage 14, RNA in situ); 2 more
- Obp44a: (embryonic stage 16, RNA in situ); (embryonic stage 15, RNA in situ); 2 more
- Obp99a (Odorant-binding protein 99a): (embryonic stage 13, RNA in situ); (embryonic stage 14, RNA in situ); 2 more
- Oli: (embryonic stage 16, RNA in situ); (embryonic stage 13, RNA in situ); 4 more
- Orc2: (embryonic stage 15, RNA in situ); (embryonic stage 14, RNA in situ); 2 more
- Orc4: (embryonic stage 11, RNA in situ); (embryonic stage 12, RNA in situ)
- Pal2: (embryonic stage 13, RNA in situ); (embryonic stage 15, RNA in situ); 2 more
- phyl: (embryonic stage 13, RNA in situ); (embryonic stage 15, RNA in situ); 2 more
- pita: (embryonic stage 14, RNA in situ); (embryonic stage 13, RNA in situ); 2 more
- Pitslre: (embryonic stage 14, RNA in situ); (embryonic stage 15, RNA in situ); 4 more
- Plap: (embryonic stage 12, RNA in situ); (embryonic stage 11, RNA in situ)
- Poc1: (embryonic stage 13, RNA in situ); (embryonic stage 15, RNA in situ); 2 more
- pod1: (embryonic stage 16, RNA in situ); (embryonic stage 12, RNA in situ); 4 more
- Pop2: (embryonic stage 11, RNA in situ); (embryonic stage 12, RNA in situ)
- Ppa: (embryonic stage 11, RNA in situ); (embryonic stage 12, RNA in situ)
- Proc: (embryonic stage 14, RNA in situ); (embryonic stage 13, RNA in situ); 2 more
- pros: (embryonic stage 12, RNA in situ); (embryonic stage 11, RNA in situ)
- Prp16: (embryonic stage 14, RNA in situ); (embryonic stage 12, RNA in situ); 4 more
- Ptx1: (embryonic stage 16, RNA in situ); (embryonic stage 14, RNA in situ); 2 more
- Rab2 (Rab2): (embryonic stage 16, RNA in situ); (embryonic stage 13, RNA in situ); 2 more
- Ran: (embryonic stage 16, RNA in situ); (embryonic stage 15, RNA in situ); 2 more
- RanGAP: (embryonic stage 16, RNA in situ); (embryonic stage 13, RNA in situ); 4 more
- Rbf: (embryonic stage 12, RNA in situ); (embryonic stage 11, RNA in situ)
- Rbp6: (embryonic stage 13, RNA in situ); (embryonic stage 16, RNA in situ); 2 more
- Rcc1: (embryonic stage 13, RNA in situ); (embryonic stage 16, RNA in situ); 2 more
- rept: (embryonic stage 13, RNA in situ); (embryonic stage 14, RNA in situ); 2 more
- RfC4: (embryonic stage 15, RNA in situ); (embryonic stage 16, RNA in situ); 2 more
- RhoGAP71E: (embryonic stage 11, RNA in situ); (embryonic stage 12, RNA in situ)
- rngo: (embryonic stage 12, RNA in situ); (embryonic stage 11, RNA in situ)
- RnpS1: (embryonic stage 11, RNA in situ); (embryonic stage 12, RNA in situ)
- RnrL: (embryonic stage 14, RNA in situ); (embryonic stage 15, RNA in situ); 4 more
- RnrS: (embryonic stage 16, RNA in situ); (embryonic stage 13, RNA in situ); 2 more
- RPA1: (embryonic stage 15, RNA in situ); (embryonic stage 14, RNA in situ); 2 more
- Rrp1: (embryonic stage 13, RNA in situ); (embryonic stage 15, RNA in situ); 2 more
- rump: (embryonic stage 12, RNA in situ); (embryonic stage 11, RNA in situ)
- run: (embryonic stage 11, RNA in situ); (embryonic stage 12, RNA in situ)
- rux: (embryonic stage 13, RNA in situ); (embryonic stage 15, RNA in situ); 2 more
- salr: (embryonic stage 16, RNA in situ); (embryonic stage 13, RNA in situ); 2 more
- santa-maria: (embryonic stage 15, RNA in situ); (embryonic stage 14, RNA in situ); 2 more
- scrt: (embryonic stage 11, RNA in situ); (embryonic stage 12, RNA in situ)
- Sdc: (embryonic stage 16, RNA in situ); (embryonic stage 13, RNA in situ); 2 more
- SerT: (embryonic stage 13, RNA in situ); (embryonic stage 15, RNA in situ); 2 more
- Set: (embryonic stage 11, RNA in situ); (embryonic stage 14, RNA in situ); 4 more
- Set8: (embryonic stage 12, RNA in situ); (embryonic stage 11, RNA in situ)
- Sf3b6: (embryonic stage 12, RNA in situ); (embryonic stage 11, RNA in situ)
- Sfmbt: (embryonic stage 11, RNA in situ); (embryonic stage 12, RNA in situ)
- siz: (embryonic stage 12, RNA in situ); (embryonic stage 11, RNA in situ)
- SKIP (Shal K[+] channel interacting protein): (embryonic stage 11, RNA in situ); (embryonic stage 12, RNA in situ)
- skl: (embryonic stage 15, RNA in situ); (embryonic stage 16, RNA in situ); 2 more
- Slbp: (embryonic stage 12, RNA in situ); (embryonic stage 13, RNA in situ); 4 more
- slim: (embryonic stage 13, RNA in situ); (embryonic stage 16, RNA in situ); 2 more
- slp2: (embryonic stage 14, RNA in situ); (embryonic stage 15, RNA in situ); 2 more
- SMC2: (embryonic stage 14, RNA in situ); (embryonic stage 16, RNA in situ); 2 more
- sn: (embryonic stage 16, RNA in situ); (embryonic stage 14, RNA in situ); 2 more
- sNPF-R: (embryonic stage 15, RNA in situ); (embryonic stage 13, RNA in situ); 2 more
- Snr1: (embryonic stage 12, RNA in situ); (embryonic stage 11, RNA in situ)
- SoxN: (embryonic stage 11, RNA in situ); (embryonic stage 12, RNA in situ)
- SP555: (embryonic stage 12, RNA in situ); (embryonic stage 11, RNA in situ); 4 more
- speck: (embryonic stage 13, RNA in situ); (embryonic stage 15, RNA in situ); 2 more
- Ssdp (Sequence-specific single-stranded DNA-binding protein): (embryonic stage 11, RNA in situ); (embryonic stage 12, RNA in situ)
- Su(var)205: (embryonic stage 14, RNA in situ); (embryonic stage 16, RNA in situ); 2 more
- TER94: (embryonic stage 13, RNA in situ); (embryonic stage 14, RNA in situ); 2 more
- Tet: (embryonic stage 12, RNA in situ); (embryonic stage 11, RNA in situ)
- timeout: (embryonic stage 15, RNA in situ); (embryonic stage 11, RNA in situ); 4 more
- Tmx3 (Thioredoxin-related transmembrane protein 3): (embryonic stage 14, RNA in situ); (embryonic stage 13, RNA in situ); 4 more
- TP53INP: (embryonic stage 13, RNA in situ); (embryonic stage 16, RNA in situ); 2 more
- Traf4: (embryonic stage 15, RNA in situ); (embryonic stage 16, RNA in situ); 4 more
- Trax (Translin associated factor X): (embryonic stage 12, RNA in situ); (embryonic stage 11, RNA in situ)
- trbl: (embryonic stage 14, RNA in situ); (embryonic stage 13, RNA in situ); 2 more
- Trhn: (embryonic stage 14, RNA in situ); (embryonic stage 16, RNA in situ); 2 more
- Ts: (embryonic stage 16, RNA in situ); (embryonic stage 15, RNA in situ); 2 more
- TTLL5: (embryonic stage 16, RNA in situ); (embryonic stage 15, RNA in situ); 2 more
- tup: (embryonic stage 14, RNA in situ); (embryonic stage 13, RNA in situ); 2 more
- twit (target of wit): (embryonic stage 13, RNA in situ); (embryonic stage 14, RNA in situ); 2 more
- twz (tiwaz): (embryonic stage 13, RNA in situ); (embryonic stage 14, RNA in situ); 2 more
- Uba1: (embryonic stage 11, RNA in situ); (embryonic stage 12, RNA in situ)
- uzip: (embryonic stage 12, RNA in situ); (embryonic stage 11, RNA in situ)
- velo: (embryonic stage 12, RNA in situ); (embryonic stage 11, RNA in situ)
- Vha68-1: (embryonic stage 11, RNA in situ); (embryonic stage 12, RNA in situ)
- wech: (embryonic stage 16, RNA in situ); (embryonic stage 15, RNA in situ); 4 more
- Wnt4: (embryonic stage 16, RNA in situ); (embryonic stage 13, RNA in situ); 2 more
- wrapper (wrapper): (embryonic stage 13, RNA in situ); (embryonic stage 15, RNA in situ); 2 more
- wry: (embryonic stage 14, RNA in situ); (embryonic stage 16, RNA in situ); 2 more
- x16: (embryonic stage 11, RNA in situ); (embryonic stage 12, RNA in situ)
- XNP: (embryonic stage 12, RNA in situ); (embryonic stage 13, RNA in situ); 4 more
- yellow-e3: (embryonic stage 14, RNA in situ); (embryonic stage 13, RNA in situ); 2 more
- ZAP3: (embryonic stage 12, RNA in situ); (embryonic stage 11, RNA in situ)
- zf30C: (embryonic stage 14, RNA in situ); (embryonic stage 15, RNA in situ); 2 more
- zfh1: (embryonic stage 15, RNA in situ); (embryonic stage 14, RNA in situ); 2 more
- zfh2: (embryonic stage 16, RNA in situ); (embryonic stage 13, RNA in situ); 4 more
- zld: (embryonic stage 12, RNA in situ); (embryonic stage 11, RNA in situ)
- Zn72D: (embryonic stage 15, RNA in situ); (embryonic stage 14, RNA in situ); 2 more
- Zw10: (embryonic stage 11, RNA in situ); (embryonic stage 12, RNA in situ)
